# sinus bradycardia

Organism: Mus musculus (genes given as human orthologs)
Source: Harmonizome dataset MPO Gene-Phenotype Associations
Set type: phenotype
Association: gene-phenotype associations from phenotyping studies of knockout mice
Measurement: association by various assays depending on phenotype

Bradycardia related to a mean resting sinus rate of less than 50 beats per minute. (Human Phenotype Ontology, HP_0001688)

Genes (7):
- POPDC1 (popeye domain cAMP effector 1)
- POPDC2 (popeye domain cAMP effector 2)
- SCN10A (sodium voltage-gated channel alpha subunit 10)
- SCN5A (sodium voltage-gated channel alpha subunit 5)
- SLC30A5 (solute carrier family 30 member 5)
- SP4 (Sp4 transcription factor)
- TBX3 (T-box transcription factor 3)

Link: http://www.informatics.jax.org/searches/Phat.cgi?id=MP:0010637
